Curated Gene Ontology annotations of one organism
Evidence codes: ISS sequence or structural similarity

protein homodimerization activity (molecular function, GO:0042803)
- hemF (Oxygen-dependent coproporphyrinogen-III oxidase): enables, ISS

transaldolase activity (molecular function, GO:0004801)
- tal (Transaldolase): enables, ISS

Organism: Rhizobium etli CIAT 652
